Organism: Homo sapiens
Source: Harmonizome dataset GeneRIF Biological Term Annotations
Set type: biological term
Association: gene-biological term associations from literature-supported statements describing functions of genes
Measurement: association by literature curation

Genes (23):
- APP (amyloid beta precursor protein)
- IDE (insulin degrading enzyme)
- COMT (catechol-O-methyltransferase)
- MAS1 (MAS1 proto-oncogene, G protein-coupled receptor)
- ACE2 (angiotensin converting enzyme 2)
- ADRB1 (adrenoceptor beta 1)
- SERPINE1 (serpin family E member 1)
- XPNPEP2 (X-prolyl aminopeptidase 2)
- AGTR1 (angiotensin II receptor type 1)
- BDKRB2 (bradykinin receptor B2)
- CRP (C-reactive protein)
- CMA1 (chymase 1)
- MME (membrane metalloendopeptidase)
- NFKB2 (nuclear factor kappa B subunit 2)
- AGT (angiotensinogen)
- ACE (angiotensin I converting enzyme)
- F5 (coagulation factor V)
- PON1 (paraoxonase 1)
- CYP11B2 (cytochrome P450 family 11 subfamily B member 2)
- PTH (parathyroid hormone)
- ADD1 (adducin 1)
- MTHFR (methylenetetrahydrofolate reductase)
- CETP (cholesteryl ester transfer protein)

Gene list: angiotensinconverting
